Organism: Drosophila melanogaster
Source: Alliance of Genome Resources disease annotations
Evidence codes: IEA electronic annotation

Associated genes (2):
- Gal (beta galactosidase): implicated via orthology, IEA based on GLB1 (Hsa)
- Ect3 (Ectoderm-expressed 3): implicated via orthology, IEA based on GLB1 (Hsa)

Disease: mucopolysaccharidosis IV
A mucopolysaccharidosis characterized by a deficiency of the lysosomal enzymes galactose 6-sulfate sulfatase (Type A) or beta-galactosidase (Type B) needed to break down the keratan sulfate sugar chain.
Identifier: DOID:12804
Synonyms: deficiency of chondroitinsulphatase; deficiency of N-acetylgalactosamine-6-sulphatase; eccentro osteochondrodysplasia; eccentroosteochondrodysplasia; Eccentroosteochondrodysplasias; eccentro-osteochondrodysplasias
Parent terms: is a mucopolysaccharidosis
Child terms with annotated genes: mucopolysaccharidosis type IVB (2)
